# oxoglutarate dehydrogenase deficiency

Organism: Drosophila melanogaster
Source: Alliance of Genome Resources disease annotations
Evidence codes: IEA electronic annotation

An amino acid metabolic disorder that is characterized by infantile and pediatric onset basal ganglia-associated movement disorders, hypotonia, developmental delays, ataxia, and seizures and that has material basis in homozygous mutation in the oxoglutarate dehydrogenase gene (OGDH) on chromosome 7p13.

Associated genes (2):
- Ogdh (Oxoglutarate dehydrogenase): implicated, CEA (Df(3L)ED4674|Mi{Trojan-GAL4.1}Ogdh1<MI06026-TG4.1>) PMID:32383294; CEC (P{GD4760}unspecified) PMID:32383294; CEC (PBac{UAS-Ogdh1.P193L.FLAG}unspecified) PMID:36520152; 9 more | implicated via orthology, IEA based on OGDH (Hsa)
- CG33791 (uncharacterized protein): implicated via orthology, IEA based on OGDH (Hsa)

Identifier: DOID:0081326
Synonyms: 2-alpha-ketoglutarate dehydrogenase deficiency; 2-ketoglutarate dehydrogenase deficiency; alpha-ketoglutarate dehydrogenase deficiency; ALPHA-KGD DEFICIENCY; OGDHD; OGDH-RELATED DISORDER
Parent terms: is a autosomal recessive disease; is a amino acid metabolic disorder
